# sulfate binding

Organism: Canis lupus familiaris
Source: Gene Ontology annotations
Aspect: molecular function
Evidence codes: IEA electronic annotation

Binding to sulfate, SO4(2-), a negatively charged small molecule.

Genes annotated directly (2):
- CD34 (CD34 molecule): enables, IEA
- SMAD4 (SMAD family member 4): enables, IEA

Identifier: GO:0043199
Parent terms: is a anion binding; is a sulfur compound binding
